Unchar-3 iModulon
Bradyrhizobium diazoefficiens USDA 110, iModulonDB, dataset modulome

Regulator: Unchar
Function: Unknown
Category: Uncharacterized
Method: independent component analysis of an RNA expression compendium
Expression variance explained: 0.28%

Member genes:
- bll1605
- bsr2594
- blr3565
- bll2595
- bll5326
- bsl6845
- blr4217
- bsl7758
- blr7853
- bsl5757
- bll4820
- blr6182
- bsl5756
- bll3015
- bsr8061
- blr1947
- blr7788
- bll1762
- bsr6130
- bsr7215
- bll6075
- blr4392
- bsr7390
- blr6887
- blr2354
- bsl0273
- blr3983
- bsr8247
- bll7709
- bll3768
- blr2243
- bll5472
- bll2355
- bsl5247
- blr1635
- blr7714
- bsl3175
- blr1578
- bsl5717
- bll5255
- bsr5054
- bll4713
- bsr8246
- bsl4522
- bll3000
- blr4215
- bll1660
- blr2231
- bsl1908
- bll4828
- blr4214
- blr4250
- bll6674
- bll6668
- blr2283
- bll8248
- blr5348
- blr1888
- blr4100
- blr8060
- bsr5670
- bsl5225
